Organism: Homo sapiens
Source: ChEA3 tissue library, colon
Content: genes co-expressed with the factor in samples of this tissue

Co-expressed genes (300):
RP11-542C16.2, ANKRD34A, FRG1FP, TMPRSS11BNL, LIN37, CLUL1, FMO9P, TPO, RIMKLBP1, ITGB1BP2, ZNF628, FBXO47, RP11-108F13.2, CYP2A7, RP11-231P20.6, CH17-385C13.2, FAM178B, CEP19, UNC79, EIF5AP2, NANOS3, TMEM267, AOC4P, SHF, PCDHA6,
RP11-51L5.5, DDO, INSYN1, CTD-3035D6.1, RP11-89K11.1, EIF1P3, HOXD12, CFAP184, MAP9, RP11-101E3.5, SUGT1P2, KB-226F1.4, CSTL1, AC010287.1, ST20-MTHFS, RP11-680E19.1, EN1, CATIP, NRTN, RP11-339B9.1, EGFEM1P, TMUB2, RP11-229P13.2, H2BC19P, SKIC3,
DIABLO, YPEL4, ZNF528, CX3CL1, FBXL9P, CFAP91, RP11-551L14.4, HMGB1P8, CTD-2207O23.12, PLA2G5, MRO, MTND2P25, KRTAP22-1, RP11-463J7.1, RP11-483E23.9, RP11-758B24.1, ELOCP9, AF254982.2, RP11-439I14.3, RP11-61K20.1, RP11-463J7.3, OR4N4, PRICKLE4, RP11-107P7.2, RP11-529A4.10,
RP11-810F22.1, RP11-561G1.3, SGSM1, GS1-69O6.1, GXYLT1P1, RP11-481K16.2, MTHFD2P2, RP11-118G23.4, RP1-197J16.2, RP1-73A14.2, RP11-586K12.5, AC009161.1, RP11-93B21.1, RP11-478L17.1, CTD-2537L20.1, RP3-433G13.1, RPL37P21, CTD-2197M16.1, RP11-536P16.8, RP11-598F17.2, RP3-380C13.2, MRPS5P4, RP11-406A20.5, TRMT112P5, RP11-373F14.1,
FAM90A21P, RP1-81D8.6, RP3-377O6.2, GS1-115M3.4, RP13-177J6.1, RP13-177J6.2, OR5J7P, TAAR7P, RP6-166C19.22, CTC-258N23.3, GU182354.5, H2ACP1, RP13-146A14.1, RP4-655L22.5, AC007274.2, LINC03052, RBMY3AP, RP11-473E1.1, RP11-782E2.2, CLUHP2, RCC2P2, AB019438.66, AC004866.1, AC005042.1, AC005176.1,
AC005176.3, AC006133.3, AC006499.9, AC007274.5, AC007322.5, AC008622.1, AC008641.1, AC009121.1, AC010154.2, AC010518.3, AC011380.1, AC012363.1, AC015818.6, AC016734.1, AC018902.1, AC022210.1, AC023274.4, AC026449.1, AC055866.1, AC063956.1, AC063956.2, AC069157.1, AC069499.1, AC073130.2, AC097463.2,
AC098784.1, AC104581.1, AC105009.1, AC137675.1, AF196972.10, AL049872.1, AL135842.1, AL138751.1, AL158839.1, AL162426.1, AL356135.1, AP000350.8, AP001888.1, BTG4P1, CDY12P, CDY13P, CDY15P, CDY8P, CH17-184J24.2, CH17-184J24.3, CH17-184J24.4, CH17-184J24.5, CH17-220P3.1, CH17-220P3.2, CH17-220P3.3,
CH17-223I5.7, CR759815.1, CR847794.1, CT476828.1, CT476828.10, CT476828.12, CT476828.13, CT476828.14, CT476828.15, CT476828.16, CT476828.17, CT476828.18, CT476828.19, CT476828.2, CT476828.23, CT476828.24, CT476828.25, CT476828.3, CT476828.4, CT476828.6, CT476828.7, CT476828.8, CT476828.9, CTA-125H2.3, CTD-2057D4.2,
CTD-2151L9.2, CTD-2194M22.1, CTD-2526L21.2, CTD-3093M3.1, CYP3A137P, CYP3A54P, DEFB105B, DEFB113, DNAJC19P2, FAM90A22, GNG5P1, GPM6BP1, GPM6BP2, GPM6BP3, GU182338.2, GU182339.6, GU182343.5, GU182351.11, GU182354.3, GU182358.3, HLA-DQB3, HLA-N, HPRT1P3, HSFY7P, HSFY8P,
IGHD1-1, IGHD1-14, IGHD1-20, IGHD1-26, IGHD1-7, IGHD1OR15-1A, IGHD1OR15-1B, IGHD2-21, IGHD2OR15-2A, IGHD2OR15-2B, IGHD3OR15-3A, IGHD3OR15-3B, IGHD4-11, IGHD4-17, IGHD4-23, IGHD4-4, IGHD4OR15-4A, IGHD4OR15-4B, IGHD5-12, IGHD5-18, IGHD5-24, IGHD5-5, IGHD5OR15-5A, IGHD5OR15-5B, IGHD6-13,
IGHD6-19, IGHD6-25, IGHD6-6, IGHD7-27, IGHV1OR16-2, IGHVII-1-1, IGHVII-15-1, IGHVII-46-1, IGHVII-49-1, IGHVII-62-1, IGHVII-67-1, IGHVIII-22-2, IGHVIII-25-1, IGHVIII-26-1, IGHVIII-5-2, IGHVIII-67-2, IGHVIII-67-3, IGKV3-34, IGKV3D-34, IGLV3-31, KRT18P53, KRTAP19-10P, KRTAP19-11P, KRTAP19-9P, KRTAP9-10P,
MTCO1P44, MTCO3P46, MTND1P1, MTND2P3, MTND4LP25, NMTRS-TGA3-1, OR4X7P, OR8I4P, PNPLA4P1, PRAMEF28P, PRELID3BP2, RBBP4P6, REXO1L10P, REXO1L11P, RP1-197O17.3, RP1-66C13.1, RP1-66C13.2, RP11-1118M6.2, RP11-1236K1.11, RP11-139F9.1, RP11-144A16.4, RP11-145M9.2, RP11-147B8.3, RP11-157B13.1, RP11-157B13.10

Transcription factor: DBP (D-box binding PAR bZIP transcription factor)
